Gene list: HEC-265
Species: Homo sapiens
Database: Enrichr library DepMap CRISPR GeneDependency CellLines 2023
Set type: genes whose CRISPR knockout reduces the fitness of a cancer cell line
Resource: https://depmap.org/

Genes (393):
AARS2, ADH5, ADRM1, ADSS2, ALDOC, ANKRD49, ANTXRL, AQP7, ARHGAP23, ARMCX6, ASNS, ATF7, ATG9A, ATIC, ATP5MC2, ATP5MG, ATP5MGL, ATRX, ATXN10, AURKAIP1, BAP1, BARD1, BCS1L, BHLHA15, BRAP,
BRAT1, BRCA1, BRCA2, BRD2, BRIP1, C17orf58, C1D, C1QBP, C2orf69, C2orf78, C3orf38, C9orf78, CA5A, CACNB3, CACYBP, CAD, CAND1, CASC3, CASTOR2, CBLL1, CCDC12, CD2BP2, CDV3, CENPP, CENPU,
CEP85, CFAP144, CHTF8, CIAO2A, CLDN6, CNN2, CNOT11, CNOT7, COA3, COA5, COA7, COASY, COX10, COX11, COX15, COX4I1, COX5B, COX6B1, COX6C, COXFA4, CPNE7, CRIPT, CRYGD, CS, CSDE1,
CTNNA1, CUL2, CWC25, CYC1, DAXX, DCTN1, DDX19A, DHODH, DIP2B, DLD, DLST, DNAJA1, DNLZ, DPH1, DPH2, DPH6, DPPA2, DPPA5, DPY19L2, DSCC1, EARS2, EGFR, EIF2AK4, ELOF1, EMC1,
EMC4, ENO1, EPOP, EPS8L3, ERCC4, F3, FAAP100, FAF2, FAM50A, FANCD2, FANCI, FANCL, FARS2, FOSL1, FOXO3, FPGS, FRG2C, GART, GATAD2A, GATB, GATC, GCN1, GCSH, GLRX5, GLUL,
GMNN, GNAQ, GOT2, GSDMA, GTSE1, GZMH, H2AC8, HAPLN2, HAPSTR1, HAX1, HIGD2A, HMGN1, HNRNPA1, HSD17B10, HSD17B12, HSP90AA1, HUS1, IDH3A, IFITM2, IFNA21, IKBKB, IL9R, IMPDH1, IST1, JUNB,
KCNA10, KGD4, KIAA1143, KLHL11, KMT2D, KNTC1, KRABD5, KRT10, KRT33A, KRTAP10-9, KRTAP5-1, LAGE3, LARS2, LCE1B, LENG1, LENG8, LIAS, LIPT1, LLPH, LRRC37B, MAP1LC3B, MAP3K7, MARCHF9, MARK2, MBTPS2,
MCEE, MDM2, MDM4, MED7, METTL15, METTL17, MIMS1, MKRN1, MPPE1, MPRIP, MRE11, MRPL12, MRPL13, MRPL15, MRPL16, MRPL18, MRPL19, MRPL2, MRPL24, MRPL28, MRPL3, MRPL50, MRPL54, MRPL58, MRPL9,
MRPS18B, MRPS2, MRPS25, MRPS28, MRPS33, MRPS7, MRPS9, MT1F, MTHFD1, MXRA7, NAMPT, NARS2, NCKAP1, NCOA4, NDUFA2, NDUFA5, NDUFA6, NDUFA8, NDUFA9, NDUFB11, NDUFB4, NDUFS1, NDUFS2, NDUFS3, NDUFV2,
NFU1, NME2, NPEPPS, NRBF2, NUP58, NUTM2A, NXT1, OLFML3, OR4C46, OR4D9, OR6C6, OR7G3, OR8I2, ORC3, PARD6B, PARL, PC, PCNP, PDCL3, PDPR, PEF1, PF4, PFAS, PIN4, PITPNM1,
PNISR, PNKP, POLQ, POLR1G, POLR2M, POT1, PPCS, PPHLN1, PPM1D, PRCC, PRORP, PRPF39, PRRC2A, PRUNE1, PSME1, PTBP1, PTTG1, PXN, PYURF, QRSL1, RAB42, RAB43, RAB7A, RAD51B, RALGAPA1,
RB1CC1, RBIS, RBM10, RBM27, RCC1L, RELA, REV3L, RFK, RNASEH2A, RNASEH2C, RNF103, RNF181, RNF31, RNF41, RPIA, RPL22L1, RPP25L, RSRC2, RTN3, RTRAF, SAP130, SDHAF2, SDHB, SERINC4, SFR1,
SFTA2, SGCE, SGPP1, SHISA5, SINHCAF, SLC1A5, SLC22A15, SLC25A22, SLC25A5, SLC31A1, SLC38A2, SLC7A5, SLX4, SLX9, SNRPA, SOCS5, SOWAHC, SPAG5, SPATA31A3, SPATA31A7, SPICE1, SPINT1, SPINT2, SPTSSA, SRD5A3,
SSBP1, STARD7, STN1, SYPL2, TACC3, TAF11, TAF13, TAF1D, TAFAZZIN, TBC1D28, TCERG1, TEAD3, TEN1, THAP5, THRAP3, TLCD1, TMEM242, TMEM41B, TMEM97, TMSB10, TMX2, TNNT2, TP53I13, TPM2, TRAF2,
TRIM61, TRIR, TRMT10C, TRNAU1AP, TSC2, TWF1, UAP1, UBA6, UBAP2L, UBE2S, UBE2T, UBR5, UMPS, UNC119, UQCC2, UQCC3, UQCR10, UQCRB, UQCRQ, USE1, USP18, UXS1, VTI1B, WARS2, WDR48,
WRN, XRCC2, YJEFN3, ZBTB12, ZC3H13, ZC3H3, ZFAND5, ZFP36L1, ZFP69, ZFR, ZNF236, ZNF24, ZNF273, ZNF284, ZNF322, ZNF638, ZNF658, ZNF91
